Curated Gene Ontology annotations of one organism
Evidence codes: ISS sequence or structural similarity

mitochondrial inner membrane (cellular component, GO:0005743)
- MT-CYB (Cytochrome b): located in, ISS

Organism: Sorex ugyunak
